Gene list: GOBP_REGULATION_OF_APOPTOTIC_SIGNALING_PATHWAY
Species: Homo sapiens
Database: MSigDB 2026.2.Hs, GO biological process
Description: regulation of apoptotic signaling pathway
Exact source: GO:2001233

Members (315):
MAP2K1 SH3RF1 ICAM1 WWOX PRELID1 TCF7L2 SYVN1 GATA1 S100A9 SP100 TNFSF12 BRCA1 BCL2L11 BECN1 NFE2L2 SP1 PPEF1 CX3CL1 PARP1 TAF6 BIRC6 MIR92A1 BCL2L12 LTB ASAH2
TERT BOK IL10 SEPTIN4 FCGR2B PRNP BCL2L1 RPS7 SIAH2 CSF2 MAZ HYOU1 URI1 HYAL2 FBH1 MMP2 PSMD10 NOS3 CREB3L1 CRADD ING2 SOD1 IFNB1 BMP5 DNAJA1
NUPR1 FAS DDIAS TPD52L1 TAF9B SOD2 HIF1A PF4 PSME3 MIR16-1 G0S2 SERPINE1 SFPQ HMOX1 PTGS2 GRINA DDX3X ATF3 LCK EIF5A FBXO7 MPV17L GHITM RELA ARHGEF2
AGTR2 HTT WFS1 TP73 NRP1 MIR449A ATAD5 PTTG1IP TRIM39 ACAA2 IGF1 PPARG SCRT2 RIPK1 MAPK7 MIR133A1 MUC1 TNFSF14 BAK1 TNFSF11 MIR210 MSX1 MMP9 TGFBR1 RFFL
HSPB1 BID FEM1B GPER1 SLC35F6 MYC CSNK2A1 MDM4 MIR132 AGT BCLAF1 LGALS3 TMC8 RACK1 ING5 IL1B WNT16 ARMC10 BCL2 UNC5B MIR26B PRKN PLAUR TP53 S100A8
TREM2 SIRT1 CXCL12 TXNDC12 MIR17 MIR27B FASLG NR4A2 DEPTOR ITGAV MIR15A OPA1 SFRP1 GPX1 TP53BP1 FGB NONO CDKN2D BAX FZD1 TPT1 TRIM32 GATA4 PPIA PEA15
RET CFLAR FGF2 TRAF1 AR TAF9 TP63 TPT1P8 TMEM161A STX4 FBXW7 IKBKG MARCHF7 SELENOS P4HB PYCARD BCL2L14 PHIP XBP1 TRAF2 CAV1 NCK2 WNT5A UBB INHBA
MIR221 MIR29B1 TMBIM1 PARK7 ACSL5 PARL RPS3 CA3 HSPA1B PTPMT1 BMP4 TNF RB1 BBC3 CYLD IFI6 PMAIP1 CD44 SFRP2 TRAP1 UBQLN1 HGF AKT1 FYN ADCY10
BDNF FGA TNFAIP3 MIF NHSL2 NKX3-1 MAP2K5 BEX3 FAIM LTBR PTPN1 GSDME GSTP1 MIR21 ITM2C MIR222 PDCD5 PIK3CB GDNF TNFRSF12A KLF4 HTRA2 YBX3 FIS1 TNFSF10
DAB2IP PPIF ITGA6 RPL26 NOL3 HERPUD1 NME5 ENO1 LTA SLC25A5 ZMYND11 FADD CLU FGG MAGEA3 G2E3 NRG1 NOC2L PML CD74 PAK2 TMBIM6 MAPK8IP2 MIR146A FAIM2
VNN1 CD40LG SIAH1 KDM1A ATF4 DEDD2 FZD9 ZNF385A QARS1 MIR19A SRC SGMS1 DDIT3 GSK3B TRIAP1 MIR195 EPO NHERF1 CCAR2 BCL10 MIR186 BAG5 APP GNAI2 STYXL1
FXN SNAI2 SNAI1 MIR142 CREB3 NCK1 CTNNB1 MADD HSPA1A THBS1 RNF183 MIR199A1 IL1A PPEF2 PRODH TLR6 CSNK2A2 MDM2 TNFSF15 LRRK2 TMEM14A ACKR3 WNT1 SCG2 DAPK2
TLR4 PPP2R1B CX3CR1 ACVR1 PELI3 MCL1 PYCR1 TRAF7 PINK1 INS ERP29 EIF2AK3 NACC2 RNF34 BCAP31
